Organism: Caenorhabditis elegans
Source: Alliance of Genome Resources disease annotations
Evidence codes: IEA electronic annotation

Associated genes (1):
- oxi-1 (Ubiquitin-protein ligase E3B): implicated via orthology, IEA based on UBE3B (Hsa), Ube3b (Mmu)

Disease: Kaufman oculocerebrofacial syndrome
A syndromic intellectual disability characterized by developmental delay, growth retardation with a small head circumference, facial dysmorphisms, and low cholesterol levels that has material basis in homozygous or compound heterozygous mutation in the UBE3B gene on chromosome 12q24.11.
Identifier: DOID:0111456
Synonyms: blepharophimosis-ptosis-intellectual disability syndrome; blepharophimosis-ptosis-mental retardation syndrome; BPIDS; BPID syndrome; KOS; oculocerebrofacial syndrome, Kaufman type
Parent terms: is a autosomal recessive disease; is a syndromic intellectual disability; is a blepharophimosis; is a microcephaly; is a syndrome; is a Facies; is a Congenital Limb Deformities
